Organism: Mus musculus
Source: miEAA, GO Annotations indirect mature

microRNAs (11):
- mmu-miR-15a-5p
- mmu-miR-185-5p
- mmu-miR-200a-3p
- mmu-miR-203-5p
- mmu-miR-324-3p
- mmu-miR-434-3p
- mmu-miR-680
- mmu-miR-690
- mmu-miR-743a-3p
- mmu-miR-743b-3p
- mmu-miR-9-5p

microRNA set: hair cycle process (GO:0022405)
